Organism: Mus musculus
Source: miEAA, GO Annotations indirect mature

microRNAs (58):
mmu-miR-26a-5p, mmu-miR-223-3p, mmu-miR-494-3p, mmu-miR-204-5p, mmu-miR-30e-5p, mmu-miR-669n, mmu-miR-653-5p, mmu-miR-5101, mmu-miR-543-3p, mmu-miR-744-5p, mmu-miR-410-3p, mmu-miR-758-3p, mmu-miR-466l-3p, mmu-miR-466g, mmu-miR-466q, mmu-miR-466k, mmu-miR-590-3p, mmu-miR-149-5p, mmu-miR-466f-3p, mmu-miR-344d-3p, mmu-miR-9-5p, mmu-miR-466l-5p, mmu-miR-126a-5p, mmu-miR-467f, mmu-miR-15a-5p,
mmu-miR-3082-5p, mmu-miR-3572-3p, mmu-miR-466d-5p, mmu-miR-669b-5p, mmu-miR-129-5p, mmu-miR-181a-5p, mmu-miR-297a-5p, mmu-miR-297c-5p, mmu-miR-743a-3p, mmu-miR-324-3p, mmu-miR-7013-3p, mmu-miR-7b-5p, mmu-let-7b-5p, mmu-miR-340-5p, mmu-miR-124-3p, mmu-miR-5098, mmu-miR-137-3p, mmu-miR-466i-5p, mmu-miR-762, mmu-miR-743b-3p, mmu-miR-16-5p, mmu-miR-344e-3p, mmu-miR-211-5p, mmu-miR-136-5p, mmu-miR-190a-5p,
mmu-miR-297b-5p, mmu-miR-151-3p, mmu-miR-592-5p, mmu-miR-5128, mmu-miR-34b-5p, mmu-miR-669c-3p, mmu-miR-325-3p, mmu-miR-541-5p

microRNA set: synaptic membrane adhesion (GO:0099560)
